GO term: p38MAPK cascade
Species: Homo sapiens
Database: Gene Ontology annotations
Description: A MAPK cascade containing at least the p38MAPK (MAPK14) MAP kinase, or Hog1 in yeast. It starts with the activation of a MAP3K, and the consecutive activation of a MPK2K and of p38MAPK. The cascade can also contain an additional tier: the upstream MAP4K. The kinases in each tier phosphorylate and activate the kinases in the downstream tier. The p38MAPK cascade is activated by stress signals, including hyperosmolarity, as well as by G protein-coupled receptors, growth factors, and cytokines, and results in cellular responses such as cell proliferation, cell differentiation, apoptosis and inflammation.
Identifier: GO:0038066
Synonyms: p38 cascade; p38 MAPK cascade
Parent terms: is a MAPK cascade
Aspect: biological process
Evidence codes: IBA biological aspect of ancestor; IDA direct assay; IEA electronic annotation; IMP mutant phenotype; ISS sequence or structural similarity; TAS traceable author statement

Genes annotated directly (16):
- ATF2 (activating transcription factor 2): involved in, IEA
- BECN1 (beclin 1): involved in, IEA
- LGALS9 (galectin 9): involved in, IDA PMID:16116184
- MAP1LC3A (microtubule associated protein 1 light chain 3 alpha): involved in, IEA
- MAP2K3 (mitogen-activated protein kinase kinase 3): involved in, IMP (occurs in endothelial cell of umbilical vein; part of cellular response to vascular endothelial growth factor stimulus) PMID:22696064; TAS; IEA
- MAP2K6 (mitogen-activated protein kinase kinase 6): involved in, IDA PMID:11460167; TAS; IEA
- MAP3K15 (mitogen-activated protein kinase kinase kinase 15): involved in, IBA
- MAP3K20 (mitogen-activated protein kinase kinase kinase 20): involved in, IDA PMID:11836244; IDA PMID:15737997; IDA PMID:32610081; IDA PMID:35857590; 1 more
- MAP3K4 (mitogen-activated protein kinase kinase kinase 4): involved in, IBA
- MAP3K5 (mitogen-activated protein kinase kinase kinase 5): involved in, IBA; IEA
- MAP3K6 (mitogen-activated protein kinase kinase kinase 6): involved in, IBA
- MAP3K7 (mitogen-activated protein kinase kinase kinase 7): involved in, IDA PMID:11460167; TAS
- MAPK11 (mitogen-activated protein kinase 11): involved in, IDA PMID:10330143; TAS
- MAPK14 (mitogen-activated protein kinase 14): involved in, IDA PMID:10330143; TAS; IEA; ISS
- ZFP36 (ZFP36 zinc finger CCCH-type): involved in, ISS; IEA
- ZFP36L1 (ZFP36 like 1 zinc finger CCCH-type): involved in, ISS; IEA
